Organism: Candida tropicalis MYA-3404
Source: Gene Ontology annotations
Aspect: biological process
Evidence codes: IEA electronic annotation

Genes annotated directly (3):
- CTRG_03667 (uncharacterized protein): acts upstream of or within, IEA
- MEC1 (protein kinase): acts upstream of or within, IEA
- RAD53 (serine/threonine/tyrosine protein kinase): acts upstream of or within, IEA

GO term: autophagosome assembly
The formation of a double membrane-bounded structure, the autophagosome, that occurs when a specialized membrane sac, called the isolation membrane, starts to enclose a portion of the cytoplasm.
Identifier: GO:0000045
Synonyms: autophagic vacuole assembly; autophagosome biosynthesis; autophagosome formation
Parent terms: is a organelle assembly; is a autophagosome organization
